# Diamond-Blackfan anemia 7

Organism: Saccharomyces cerevisiae S288C
Source: Alliance of Genome Resources disease annotations
Evidence codes: IEA electronic annotation

A Diamond-Blackfan anemia that has material basis in heterozygous mutation in the RPL11 gene on chromosome 1p36.11.

Associated genes (2):
- RPL11A (60S ribosomal protein uL5 RPL11A): implicated via orthology, IEA based on RPL11 (Hsa), Rpl11 (Mmu)
- RPL11B (60S ribosomal protein uL5 RPL11B): implicated via orthology, IEA based on RPL11 (Hsa), Rpl11 (Mmu)

Identifier: DOID:0111878
Synonyms: DBA7; RPL11-related Diamond-Blackfan anemia
Parent terms: is a autosomal dominant disease; is a Diamond-Blackfan anemia
